# KYSE270 OESOPHAGUS

Organism: Homo sapiens
Source: Enrichr library Cancer Cell Line Encyclopedia
Set type: genes highly expressed in a cancer cell line relative to other lines
Resource: https://portals.broadinstitute.org/ccle/home

Genes (122):
- A2M (alpha-2-macroglobulin)
- ABCG4 (ATP binding cassette subfamily G member 4)
- ALOX12 (arachidonate 12-lipoxygenase, 12S type)
- ALX3 (ALX homeobox 3)
- AMZ1 (archaelysin family metallopeptidase 1)
- ATP1B2 (ATPase Na+/K+ transporting subunit beta 2)
- ATP1B3 (ATPase Na+/K+ transporting subunit beta 3)
- BARX1 (BARX homeobox 1)
- BCAM (basal cell adhesion molecule (Lutheran blood group))
- BEGAIN (brain enriched guanylate kinase associated)
- BRDT (bromodomain testis associated)
- C10orf62 (chromosome 10 open reading frame 62)
- C1QTNF12 (C1q and TNF related 12)
- C1RL-AS1 (C1RL antisense RNA 1)
- CCN6 (cellular communication network factor 6)
- CCNA1 (cyclin A1)
- CD1D (CD1d molecule)
- CFAP57 (cilia and flagella associated protein 57)
- CILP2 (cartilage intermediate layer protein 2)
- COL8A2 (collagen type VIII alpha 2 chain)
- CRLF1 (cytokine receptor like factor 1)
- CRYGA (crystallin gamma A)
- CYP7B1 (cytochrome P450 family 7 subfamily B member 1)
- DCAF4 (DDB1 and CUL4 associated factor 4)
- DHRS2 (dehydrogenase/reductase 2)
- DIO2 (iodothyronine deiodinase 2)
- DMRTA2 (DMRT like family A2)
- DUOXA1 (dual oxidase maturation factor 1)
- DUSP9 (dual specificity phosphatase 9)
- ELFN1 (extracellular leucine rich repeat and fibronectin type III domain containing 1)
- EMILIN3 (elastin microfibril interfacer 3)
- ESX1 (ESX homeobox 1)
- ESYT3 (extended synaptotagmin 3)
- FAM162B (family with sequence similarity 162 member B)
- FAM163A (family with sequence similarity 163 member A)
- FHAD1 (forkhead associated phosphopeptide binding domain 1)
- FLT4 (fms related receptor tyrosine kinase 4)
- FOXL2 (forkhead box L2)
- GATA5 (GATA binding protein 5)
- GGT7 (gamma-glutamyltransferase 7)
- GJB5 (gap junction protein beta 5)
- GPR156 (G protein-coupled receptor 156)
- GUCY2D (guanylate cyclase 2D, retinal)
- HCG9 (HLA complex group 9)
- HSD17B3 (hydroxysteroid 17-beta dehydrogenase 3)
- HYMAI (hydatidiform mole associated and imprinted)
- IL12RB2 (interleukin 12 receptor subunit beta 2)
- IL27RA (interleukin 27 receptor subunit alpha)
- INGX (inhibitor of growth family, X-linked (pseudogene))
- IRX1 (iroquois homeobox 1)
- IRX4 (iroquois homeobox 4)
- ISM2 (isthmin 2)
- KCNQ2 (potassium voltage-gated channel subfamily Q member 2)
- KCNQ4 (potassium voltage-gated channel subfamily Q member 4)
- KL (klotho)
- KLHL17 (kelch like family member 17)
- KRT5 (keratin 5)
- LAMC3 (laminin subunit gamma 3)
- LINGO1 (leucine rich repeat and Ig domain containing 1)
- LOC100128840
- LOC100506021
- LOC100506504
- LOC100506675
- LOC100507160
- LOC144486
- LOC643988
- LOC645321
- LOC692247
- LPAR3 (lysophosphatidic acid receptor 3)
- LPL (lipoprotein lipase)
- MAMDC4 (MAM domain containing 4)
- MMP13 (matrix metallopeptidase 13)
- MMP25 (matrix metallopeptidase 25)
- MPPED1 (metallophosphoesterase domain containing 1)
- MXRA5 (matrix remodeling associated 5)
- NGB (neuroglobin)
- NKX2-3 (NK2 homeobox 3)
- NKX2-5 (NK2 homeobox 5)
- NLGN2 (neuroligin 2)
- NPW (neuropeptide W)
- NR2E1 (nuclear receptor subfamily 2 group E member 1)
- NRXN2 (neurexin 2)
- NUDT10 (nudix hydrolase 10)
- ODAD2 (outer dynein arm docking complex subunit 2)
- ODAD3 (outer dynein arm docking complex subunit 3)
- OLR1 (oxidized low density lipoprotein receptor 1)
- PALMD (palmdelphin)
- PDPN (podoplanin)
- PIK3R4 (phosphoinositide-3-kinase regulatory subunit 4)
- PLEKHG5 (pleckstrin homology and RhoGEF domain containing G5)
- PODXL2 (podocalyxin like 2)
- POMT2 (protein O-mannosyltransferase 2)
- PPFIA4 (PPFI scaffold protein A4)
- PPM1J (protein phosphatase, Mg2+/Mn2+ dependent 1J)
- PRKCSH (PRKCSH beta subunit of glucosidase II)
- PRSS21 (serine protease 21)
- PSORS1C3 (psoriasis susceptibility 1 candidate 3)
- RAX (retina and anterior neural fold homeobox)
- RBFOX3 (RNA binding fox-1 homolog 3)
- RBP7 (retinol binding protein 7)
- RIMS4 (regulating synaptic membrane exocytosis 4)
- RSPO4 (R-spondin 4)
- SCN4B (sodium voltage-gated channel beta subunit 4)
- SLC22A31 (solute carrier family 22 member 31)
- SLC27A6 (solute carrier family 27 member 6)
- SNCB (synuclein beta)
- SPINK6 (serine peptidase inhibitor Kazal type 6)
- SYT12 (synaptotagmin 12)
- TBXT (T-box transcription factor T)
- TCF15 (transcription factor 15)
- TDRD10 (tudor domain containing 10)
- TMEM151A (transmembrane protein 151A)
- TMEM74B (transmembrane protein 74B)
- TNFRSF18 (TNF receptor superfamily member 18)
- TNFRSF8 (TNF receptor superfamily member 8)
- TRPV4 (transient receptor potential cation channel subfamily V member 4)
- TTC22 (tetratricopeptide repeat domain 22)
- TUSC7 (tumor suppressor candidate 7)
- UCP1 (uncoupling protein 1)
- VENTX (VENT homeobox)
- ZCCHC12 (zinc finger CCHC-type containing 12)
- ZMYND10 (zinc finger MYND-type containing 10)
